Organism: Homo sapiens
Source: Harmonizome dataset ENCODE Transcription Factor Targets (part 3 of 4)
Set type: transcription factor
Association: target gene-transcription factor associations by binding of transcription factor near transcription start site of gene
Measurement: transcription factor DNA-binding by ChIP-seq

Genes, continued:
HSPA4L, HSPA5, HSPA8, HSPA9, HSPB1, HSPB2, HSPB2-C11orf52, HSPB3, HSPB6, HSPB7, HSPB9, HSPBAP1, HSPBP1, HSPD1, HSPE1, HSPE1-MOB4, HSPG2, HSPH1, HTATIP2, HTATSF1, HTR1A, HTR1D, HTR1E, HTR2A, HTR3A,
HTR3D, HTR5A, HTR7, HTR7P1, HTRA1, HTRA2, HTRA3, HTT, HTT-AS, HULC, HUNK, HUS1, HUS1B, HUWE1, HVCN1, HYAL1, HYAL2, HYAL3, HYCC1, HYCC2, HYI, HYKK, HYLS1, HYMAI, HYOU1,
HYPK, IAH1, IARS1, IARS2, IBA57, IBTK, ICA1, ICA1L, ICAM1, ICAM2, ICAM3, ICAM4, ICAM5, ICE1, ICE2, ICMT, ICOSLG, ID1, ID2, ID3, IDE, IDH1, IDH2, IDH3A, IDH3B,
IDH3G, IDI1, IDI2-AS1, IDNK, IDO1, IDS, IDUA, IER2, IER3, IER3IP1, IER5, IER5L, IFFO1, IFFO2, IFI16, IFI27, IFI27L1, IFI30, IFI35, IFI44L, IFI6, IFIH1, IFIT1, IFIT2, IFIT3,
IFIT5, IFITM1, IFITM2, IFITM5, IFNAR1, IFNAR2, IFNGR1, IFNGR2, IFNK, IFNLR1, IFRD1, IFRD2, IFT122, IFT140, IFT172, IFT20, IFT22, IFT25, IFT27, IFT38, IFT43, IFT46, IFT52, IFT57, IFT74,
IFT80, IFT81, IFT88, IFTAP, IGBP1, IGDCC3, IGDCC4, IGF1, IGF1R, IGF2BP1, IGF2BP2, IGF2BP3, IGF2R, IGFALS, IGFBP1, IGFBP2, IGFBP4, IGFBP5, IGFBP6, IGFLR1, IGFN1, IGHMBP2, IGSF22, IGSF23, IGSF3,
IGSF8, IGSF9, IGSF9B, IHH, IK, IKBIP, IKBKB, IKBKE, IKBKG, IKZF1, IKZF2, IKZF3, IKZF4, IKZF5, IL10, IL10RA, IL10RB, IL11, IL11RA, IL12A, IL12B, IL12RB1, IL12RB2, IL13, IL13RA1,
IL13RA2, IL15, IL15RA, IL16, IL17A, IL17C, IL17D, IL17RA, IL17RB, IL17RC, IL17RE, IL17REL, IL18, IL18BP, IL18RAP, IL19, IL1R1, IL1R2, IL1RAP, IL1RN, IL20, IL20RB, IL21, IL21R, IL22RA2,
IL23A, IL23R, IL27, IL27RA, IL2RA, IL2RB, IL2RG, IL3, IL31, IL32, IL33R, IL34, IL3RA, IL4, IL40, IL4I1, IL4R, IL5RA, IL6, IL6R, IL6ST, IL7, IL9R, ILDR1, ILDR2,
ILF2, ILF3, ILK, ILKAP, ILRUN, IMMP1L, IMMP2L, IMMT, IMP3, IMP4, IMPA1, IMPA2, IMPACT, IMPDH1, IMPDH2, INA, INAFM1, INAVA, INCA1, INCENP, INF2, ING1, ING2, ING3, ING4,
ING5, INGX, INHA, INHBE, INIP, INKA1, INKA2, INMT, INMT-MINDY4, INO80, INO80B, INO80B-WBP1, INO80C, INO80D, INO80E, INPP1, INPP4A, INPP5A, INPP5B, INPP5D, INPP5E, INPP5F, INPP5J, INPP5K, INPPL1,
INSC, INSIG1, INSIG2, INSL3, INSL5, INSM1, INSM2, INSR, INSRR, INTS1, INTS10, INTS11, INTS12, INTS13, INTS15, INTS2, INTS3, INTS4, INTS5, INTS6, INTS6L, INTS7, INTS8, INTS9, INTU,
INVS, IP6K1, IP6K2, IP6K3, IPCEF1, IPMK, IPO11, IPO13, IPO4, IPO5, IPO7, IPO8, IPO9, IPPK, IQCB1, IQCC, IQCE, IQCF4P, IQCH, IQCK, IQCN, IQGAP1, IQGAP2, IQGAP3, IQSEC1,
IQSEC3, IQUB, IRAG1-AS1, IRAG2, IRAK1, IRAK1BP1, IRAK2, IRAK3, IRAK4, IREB2, IRF1, IRF2, IRF2BP1, IRF2BP2, IRF2BPL, IRF3, IRF4, IRF5, IRF6, IRF7, IRF8, IRF9, IRGC, IRGM, IRGQ,
IRS1, IRS2, IRX3, IRX5, ISCA1, ISCA2, ISCU, ISG15, ISG20, ISG20L2, ISL2, ISLR2, ISM1, ISM2, ISOC1, ISOC2, IST1, ISX, ISY1, ISY1-RAB43, ISYNA1, ITCH, ITFG1, ITFG2, ITGA1,
ITGA2, ITGA2B, ITGA3, ITGA4, ITGA5, ITGA6, ITGA9, ITGAD, ITGAE, ITGAL, ITGAV, ITGAX, ITGB1, ITGB1BP1, ITGB2, ITGB3, ITGB3BP, ITGB4, ITGB5, ITGB7, ITGB8, ITGBL1, ITIH1, ITIH2, ITIH3,
ITIH4, ITM2A, ITM2B, ITM2C, ITPA, ITPK1, ITPK1-AS1, ITPKA, ITPKB, ITPKC, ITPR1, ITPR2, ITPR3, ITPRIP, ITPRIPL1, ITPRIPL2, ITSN1, ITSN2, IVD, IVL, IVNS1ABP, IWS1, IYD, IZUMO1, IZUMO2,
IZUMO4, JADE1, JADE2, JADE3, JAG1, JAG2, JAGN1, JAK1, JAK2, JAK3, JAKMIP1, JAKMIP3, JAM2, JAM3, JAML, JARID2, JAZF1, JCAD, JCHAIN, JDP2, JHY, JKAMP, JMJD1C, JMJD4, JMJD6,
JMJD7, JMJD7-PLA2G4B, JMJD8, JMY, JOSD1, JOSD2, JPH1, JPT1, JPT2, JPX, JRK, JRKL, JTB, JUN, JUNB, JUND, JUP, KANK1, KANK2, KANK3, KANSL1, KANSL1L, KANSL2, KANSL3, KARS1,
KASH5, KAT14, KAT2A, KAT2B, KAT5, KAT6A, KAT6B, KAT7, KAT8, KATNA1, KATNAL1, KATNB1, KATNBL1, KATNIP, KAZALD1, KAZN, KBTBD11, KBTBD2, KBTBD3, KBTBD4, KBTBD6, KBTBD7, KBTBD8, KCMF1, KCNA1,
KCNA10, KCNA2, KCNA6, KCNA7, KCNAB2, KCNAB3, KCNB1, KCNC1, KCNC3, KCNC4, KCND1, KCND2, KCNE1, KCNE2, KCNE4, KCNF1, KCNG3, KCNH1, KCNH2, KCNH3, KCNH4, KCNH5, KCNH8, KCNIP2, KCNJ1,
KCNJ11, KCNJ14, KCNJ15, KCNJ18, KCNJ2, KCNJ4, KCNJ5-AS1, KCNJ8, KCNJ9, KCNK1, KCNK10, KCNK12, KCNK13, KCNK4, KCNK5, KCNK6, KCNMA1, KCNMB1, KCNMB3, KCNMB4, KCNN1, KCNN2, KCNN3, KCNN4, KCNQ1OT1,
KCNQ4, KCNQ5, KCNRG, KCNS2, KCNS3, KCNT1, KCTD10, KCTD11, KCTD12, KCTD13, KCTD15, KCTD16, KCTD17, KCTD18, KCTD19, KCTD2, KCTD20, KCTD21, KCTD3, KCTD5, KCTD6, KCTD7, KCTD8, KCTD9, KDELR1,
KDELR2, KDELR3, KDF1, KDM1A, KDM1B, KDM2A, KDM2B, KDM3A, KDM3B, KDM4A, KDM4B, KDM4C, KDM4D, KDM5A, KDM5B, KDM5C, KDM6A, KDM6B, KDM7A, KDM8, KDSR, KEAP1, KEL, KGD4, KHDC1,
KHDC1L, KHDC4, KHDRBS1, KHDRBS3, KHK, KHNYN, KHSRP, KIAA0040, KIAA0232, KIAA0319, KIAA0319L, KIAA0513, KIAA0586, KIAA0753, KIAA0825, KIAA0930, KIAA1143, KIAA1191, KIAA1328, KIAA1549, KIAA1586, KIAA1671, KIAA1755, KIAA1958, KIAA2013,
KICS2, KIDINS220, KIF11, KIF13A, KIF13B, KIF14, KIF15, KIF16B, KIF17, KIF18A, KIF18B, KIF19, KIF1B, KIF1C, KIF20A, KIF20B, KIF21A, KIF21B, KIF22, KIF23, KIF24, KIF25, KIF26B, KIF27, KIF2A,
KIF2C, KIF3A, KIF3B, KIF3C, KIF4A, KIF5B, KIF6, KIF7, KIF9, KIFAP3, KIFBP, KIFC1, KIFC2, KIFC3, KIN, KIRREL1, KIRREL2, KISS1R, KIT, KIZ, KL, KLC1, KLC2, KLC3, KLC4,
KLF1, KLF10, KLF11, KLF12, KLF13, KLF14, KLF15, KLF16, KLF2, KLF3, KLF4, KLF5, KLF6, KLF7, KLF8, KLF9, KLHDC1, KLHDC10, KLHDC2, KLHDC3, KLHDC4, KLHDC7B, KLHDC8A, KLHDC8B, KLHDC9,
KLHL10, KLHL11, KLHL12, KLHL15, KLHL17, KLHL18, KLHL2, KLHL20, KLHL21, KLHL22, KLHL23, KLHL24, KLHL25, KLHL26, KLHL27, KLHL28, KLHL29, KLHL3, KLHL30, KLHL32, KLHL33, KLHL35, KLHL36, KLHL38, KLHL40,
KLHL42, KLHL5, KLHL6, KLHL7, KLHL8, KLHL9, KLK1, KLK10, KLK14, KLK3, KLK4, KLK8, KLKP1, KLLN, KLRA1P, KLRB1, KLRC4, KLRC4-KLRK1, KLRD1, KLRG1, KLRG2, KMO, KMT2A, KMT2B, KMT2C,
KMT2D, KMT2E, KNDC1, KNG1, KNL1, KNOP1, KNSTRN, KNTC1, KPNA1, KPNA2, KPNA3, KPNA4, KPNA5, KPNA6, KPNA7, KPNB1, KPTN, KRABD2, KRABD3, KRABD4, KRAS, KRCC1, KREMEN1, KREMEN2, KRI1,
KRIT1, KRR1, KRT1, KRT13, KRT15, KRT17, KRT18, KRT19, KRT24, KRT25, KRT28, KRT3, KRT73, KRT77, KRT78, KRT79, KRT8, KRT80, KRT83, KRTAP10-2, KRTAP10-4, KRTAP10-5, KRTAP10-6, KRTAP10-7, KRTAP12-2,
KRTAP12-4, KRTAP2-4, KRTAP21-3, KRTAP3-1, KRTAP4-8, KRTAP4-9, KRTAP5-10, KRTAP5-5, KRTAP7-1, KRTAP8-1, KRTCAP2, KRTCAP3, KSR1, KSR2, KTI12, KTN1, KTN1-AS1, KXD1, KYAT1, KYAT3, KYNU, L1CAM, L2HGDH, L3HYPDH, L3MBTL1,
L3MBTL2, L3MBTL3, L3MBTL4, LACC1, LACTB, LACTB2, LAG3, LAGE3, LAIR1, LALBA, LAMA5, LAMB1, LAMB2, LAMB3, LAMC1, LAMP1, LAMP2, LAMP3, LAMTOR1, LAMTOR2, LAMTOR3, LAMTOR4, LAMTOR5, LANCL1, LANCL2,
LANCL3, LAP3, LAPTM4A, LAPTM4B, LAPTM5, LARGE1, LARGE2, LARP1, LARP1B, LARP4, LARP6, LARP7, LARS1, LARS2, LAS1L, LASP1, LAT, LAT2, LATS1, LATS2, LAX1, LAYN, LBH, LBR, LBX2,
LCA5, LCA5L, LCAT, LCE2A, LCE2D, LCE3A, LCK, LCLAT1, LCMT1, LCMT2, LCN10, LCN15, LCN2, LCN8, LCOR, LCORL, LCP1, LCP2, LCT, LCTL, LDAH, LDB1, LDB3, LDHA, LDHAL6A,
LDHAL6B, LDHB, LDHC, LDHD, LDLR, LDLRAD1, LDLRAD3, LDLRAD4, LDLRAP1, LEAP2, LEF1, LEFTY1, LEFTY2, LEKR1, LEMD2, LEMD3, LENEP, LENG1, LENG8, LENG9, LEO1, LEPR, LEPROT, LEPROTL1, LETM1,
LETM2, LETMD1, LGALS1, LGALS12, LGALS14, LGALS17A, LGALS3, LGALS3BP, LGALS7, LGALS8, LGALS8-AS1, LGALS9, LGALSL, LGI1, LGI3, LGI4, LGMN, LGR4, LGR5, LGR6, LHB, LHFPL1, LHFPL2, LHFPL4, LHFPL5,
LHFPL6, LHPP, LHX2, LHX3, LHX4, LHX6, LIAS, LIAT1, LIF, LIG1, LIG3, LIG4, LILRA4, LILRB1, LILRB4, LIMA1, LIMD1, LIMD2, LIME1, LIMK1, LIMK2, LIMS1, LIMS2, LIN28A, LIN28B,
LIN37, LIN52, LIN54, LIN7B, LIN7C, LIN9, LINC00028, LINC00052, LINC00092, LINC00102, LINC00112, LINC00115, LINC00160, LINC00163, LINC00173, LINC00200, LINC00221, LINC00229, LINC00235, LINC00239, LINC00240, LINC00242, LINC00244, LINC00265, LINC00273,
LINC00299, LINC00304, LINC00309, LINC00313, LINC00324, LINC00336, LINC00339, LINC00426, LINC00466, LINC00467, LINC00471, LINC00473, LINC00475, LINC00479, LINC00482, LINC00494, LINC00515, LINC00520, LINC00523, LINC00526, LINC00574, LINC00652, LINC00685, LINC00862, LINC01011,
LINC01194, LINC01465, LINC01547, LINC01555, LINC01558, LINC01600, LINC01618, LINC01621, LINC01816, LINC01963, LINC02210, LINC02693, LINC02716, LINC02860, LINC02870, LINC02872, LINC02875, LINC02880, LINC02897, LINC02901, LINC02908, LINC02909, LINC02913, LINC03033, LINC03040,
LINC03042, LINGO1, LINGO3, LINS1, LIPA, LIPC, LIPE, LIPG, LIPH, LIPN, LIPT1, LIPT2, LITAF, LIX1L, LKAAEAR1, LLGL1, LLGL2, LLPH, LMAN1, LMAN1L, LMAN2, LMAN2L, LMBR1, LMBR1L, LMBRD1,
LMBRD2, LMCD1, LMF1, LMF2, LMLN, LMNA, LMNB1, LMNB2, LMNTD2, LMO1, LMO2, LMO3, LMO4, LMOD1, LMOD3, LMTK2, LMTK3, LMX1B, LNP1, LNPEP, LNPK, LNX1, LNX2, LOC100093631, LOC100126784,
LOC100128076, LOC100128164, LOC100128239, LOC100128398, LOC100128531, LOC100128573, LOC100128682, LOC100129027, LOC100129046, LOC100129083, LOC100129148, LOC100129361, LOC100129518, LOC100129534, LOC100129917, LOC100129931, LOC100130093, LOC100130301, LOC100130417, LOC100130451, LOC100130691, LOC100130700, LOC100130950, LOC100130987, LOC100130992,
LOC100131289, LOC100131347, LOC100131496, LOC100131564, LOC100131655, LOC100132111, LOC100132215, LOC100132352, LOC100132356, LOC100132831, LOC100132891, LOC100133091, LOC100133286, LOC100133315, LOC100133920, LOC100134368, LOC100190940, LOC100190986, LOC100240735, LOC100268168, LOC100270746, LOC100270804, LOC100272217, LOC100286922, LOC100287015,
LOC100287036, LOC100287042, LOC100287944, LOC100288069, LOC100288181, LOC100288842, LOC100288846, LOC100288911, LOC100289230, LOC100289361, LOC100289495, LOC100289511, LOC100289561, LOC100294362, LOC100379224, LOC100499194, LOC100499484, LOC100499489, LOC100505478, LOC100505549, LOC100505622, LOC100505658, LOC100505666, LOC100505715, LOC100505767,
LOC100505782, LOC100505795, LOC100506023, LOC100506083, LOC100506085, LOC100506178, LOC100506207, LOC100506368, LOC100506384, LOC100506469, LOC100506474, LOC100506585, LOC100506688, LOC100506713, LOC100506746, LOC100506801, LOC100506804, LOC100506844, LOC100506990, LOC100507053, LOC100507156, LOC100507194, LOC100507217, LOC100507250, LOC100507346,
LOC100507373, LOC100507377, LOC100507424, LOC100507462, LOC100507501, LOC100507557, LOC100507564, LOC100507577, LOC100507600, LOC100507634, LOC100630918, LOC100630923, LOC100652770, LOC102288414, LOC113230, LOC115110, LOC143666, LOC145783, LOC145837, LOC148413, LOC148696, LOC148709, LOC149950, LOC150776, LOC151174,
LOC151484, LOC152225, LOC153684, LOC154761, LOC155060, LOC157273, LOC256880, LOC257396, LOC283194, LOC283332, LOC283335, LOC283693, LOC283710, LOC283731, LOC283914, LOC283922, LOC284023, LOC284080, LOC284632, LOC284648, LOC284798, LOC284837, LOC284865, LOC284950, LOC285000,
LOC285074, LOC285484, LOC285626, LOC285847, LOC286059, LOC286190, LOC286238, LOC286359, LOC286367, LOC339166, LOC339803, LOC339807, LOC339874, LOC344967, LOC374443, LOC388242, LOC388553, LOC389247, LOC389705, LOC389765, LOC389906, LOC391322, LOC399715, LOC399815, LOC400548,
LOC400655, LOC400927, LOC400958, LOC401052, LOC401463, LOC440028, LOC440117, LOC440434, LOC440461, LOC440600, LOC440700, LOC441204, LOC441242, LOC441601, LOC554206, LOC554223, LOC606724, LOC613038, LOC63930, LOC642236, LOC642846, LOC642852, LOC643201, LOC643339, LOC643387,
LOC643542, LOC643770, LOC643923, LOC644145, LOC644656, LOC644961, LOC645166, LOC645434, LOC645513, LOC646626, LOC646762, LOC646903, LOC646938, LOC647323, LOC648691, LOC648987, LOC652276, LOC653486, LOC653653, LOC654342, LOC727710, LOC728024, LOC728084, LOC728175, LOC728613,
LOC728730, LOC728739, LOC728743, LOC728752, LOC728819, LOC729506, LOC729609, LOC729911, LOC729970, LOC730101, LOC730102, LOC730159, LOC730668, LOC731424, LOC81691, LOC90784, LOC91450, LOC93622, LOH12CR2, LONP1, LONP2, LONRF1, LONRF2, LONRF3, LOX,
LOXHD1, LOXL1, LOXL2, LOXL3, LOXL4, LPAL2, LPAR1, LPAR2, LPAR4, LPAR5, LPCAT1, LPCAT2, LPCAT3, LPCAT4, LPGAT1, LPIN1, LPIN2, LPIN3, LPL, LPO, LPP, LPP-AS2, LPXN, LRATD2, LRBA,
LRCH1, LRCH3, LRCH4, LRFN2, LRFN4, LRG1, LRGUK, LRIF1, LRIG1, LRIG2, LRIG3, LRMDA, LRP1, LRP10, LRP11, LRP12, LRP2, LRP4, LRP5, LRP6, LRP8, LRPAP1, LRPPRC, LRR1, LRRC1,
LRRC10, LRRC10B, LRRC14, LRRC14B, LRRC15, LRRC20, LRRC23, LRRC24, LRRC25, LRRC26, LRRC27, LRRC28, LRRC3, LRRC32, LRRC34, LRRC36, LRRC37A3, LRRC38, LRRC39, LRRC3C, LRRC40, LRRC41, LRRC42, LRRC43, LRRC45,
LRRC46, LRRC47, LRRC56, LRRC57, LRRC58, LRRC59, LRRC61, LRRC70, LRRC71, LRRC73, LRRC74A, LRRC8A, LRRC8B, LRRC8C, LRRC8C-DT, LRRC8D, LRRC8E, LRRCC1, LRRFIP2, LRRIQ3, LRRK1, LRRK2, LRRN3, LRRN4, LRRTM1,
LRRTM2, LRSAM1, LRTM2, LRTOMT, LRWD1, LSAMP, LSG1, LSM1, LSM10, LSM11, LSM12, LSM14A, LSM14B, LSM2, LSM3, LSM4, LSM5, LSM6, LSM7, LSMEM1, LSP1, LSR, LSS, LST1, LTA,
LTA4H, LTAP1, LTB, LTB4R, LTB4R2, LTBP1, LTBP2, LTBP4, LTBR, LTC4S, LTK, LTN1, LTO1, LTV1, LUC7L, LUC7L2, LUC7L3, LURAP1, LURAP1L, LUZP1, LUZP6, LVRN, LXN, LY6D, LY6E,
LY6E-DT, LY6G6F, LY6K, LY6S-AS1, LY75, LY75-CD302, LY86, LY9, LY96, LYAR, LYG1, LYL1, LYN, LYNX1, LYPD1, LYPD3, LYPD4, LYPD6B, LYPLA1, LYPLA2, LYPLAL1, LYRM1, LYRM2, LYRM4, LYRM7,
LYRM9, LYSMD1, LYSMD2, LYSMD3, LYSMD4, LYST, LYZL1, LYZL4, LYZL6, LZIC, LZTFL1, LZTR1, LZTS1, LZTS2, M6PR, MAB21L3, MAB21L4, MACC1, MACF1, MACIR, MACROD1, MACROD2, MACROH2A1, MAD1L1, MAD2L1,
MAD2L1BP, MAD2L2, MADCAM1, MADD, MAEA, MAF, MAF1, MAFA, MAFB, MAFF, MAFG, MAFG-AS1, MAFK, MAG, MAGEA12, MAGEA8, MAGEB2, MAGEB3, MAGEC2, MAGED1, MAGED2, MAGEF1, MAGEH1, MAGEL2, MAGI1,
MAGI2, MAGI2-AS3, MAGI3, MAGIX, MAGOH, MAGOHB, MAGT1, MAIP1, MAK, MAK16, MAL, MAL2, MALAT1, MALL, MALSU1, MALT1, MAMDC4, MAML1, MAML2, MAML3, MAMLD1, MAMSTR, MAN1A1, MAN1A2, MAN1B1,
MAN1C1, MAN2A1, MAN2A2, MAN2B1, MAN2B2, MAN2C1, MANBA, MANBAL, MANEA, MANEAL, MANF, MANSC1, MAOA, MAP10, MAP1A, MAP1B, MAP1LC3A, MAP1LC3B, MAP1LC3B2, MAP1LC3C, MAP1S, MAP2, MAP2K1, MAP2K2, MAP2K3,
MAP2K4, MAP2K5, MAP2K6, MAP2K7, MAP3K1, MAP3K10, MAP3K11, MAP3K12, MAP3K14, MAP3K21, MAP3K3, MAP3K4, MAP3K5, MAP3K6, MAP3K7, MAP3K7CL, MAP3K8, MAP3K9, MAP4, MAP4K1, MAP4K2, MAP4K3, MAP4K4, MAP4K5, MAP6D1,
MAP7, MAP7D1, MAP7D2, MAP9, MAPDA, MAPK1, MAPK11, MAPK12, MAPK13, MAPK14, MAPK15, MAPK1IP1L, MAPK3, MAPK4, MAPK6, MAPK7, MAPK8, MAPK8IP1, MAPK8IP3, MAPK9, MAPKAP1, MAPKAPK2, MAPKAPK3, MAPKAPK5, MAPKAPK5-AS1,
MAPKBP1, MAPRE1, MAPRE2, MAPRE3, MAPT, MARCHF2, MARCHF3, MARCHF4, MARCHF5, MARCHF6, MARCHF7, MARCHF8, MARCHF9, MARCKS, MARCKSL1, MARCO, MARF1, MARK2, MARK3, MARK4, MARS1, MARS2, MARVELD1, MARVELD2, MARVELD3,
MASP1, MASP2, MAST1, MAST2, MAST3, MASTL, MAT1A, MAT2A, MAT2B, MATCAP1, MATCAP2, MATN1, MATN2, MATN4, MATR3, MAU2, MAVS, MAX, MAZ, MB21D2, MBD1, MBD2, MBD3, MBD4, MBD5,
MBD6, MBIP, MBL2, MBLAC1, MBLAC2, MBNL1, MBNL2, MBNL3, MBOAT1, MBOAT2, MBOAT7, MBP, MBTD1, MBTPS1, MBTPS2, MC1R, MC3R, MC5R, MCAM, MCAT, MCCC1, MCCC2, MCCD1, MCEE, MCF2L2,
MCFD2, MCIDAS, MCL1, MCM10, MCM2, MCM3, MCM3AP, MCM3AP-AS1, MCM4, MCM5, MCM6, MCM7, MCM8, MCMBP, MCMDC2, MCOLN1, MCOLN2, MCOLN3, MCPH1, MCRIP1, MCRIP2, MCRS1, MCTP2, MCTS1, MCTS2,
MCU, MCUB, MCUR1, MDC1, MDFIC, MDH1, MDH1B, MDH2, MDK, MDM2, MDM4, MDN1, MDP1, MDS2, ME1, ME2, ME3, MEA1, MEAF6, MECOM, MECP2, MECR, MED1, MED10, MED11,
MED12, MED13, MED13L, MED14, MED15, MED16, MED17, MED18, MED19, MED20, MED21, MED22, MED23, MED24, MED25, MED26, MED27, MED28, MED29, MED30, MED31, MED4, MED6, MED7, MED8,
MED9, MEF2A, MEF2B, MEF2D, MEGF11, MEGF6, MEGF8, MEGF9, MEIG1, MEIOB, MEIOC, MEIS1, MEIS2, MEIS3, MELK, MELTF, MELTF-AS1, MEMO1, MEN1, MEOX1, MEPCE, MEPE, MERTK, MESD, MESP1,
MESP2, MEST, MET, METAP1, METAP1D, METAP2, METTL1, METTL13, METTL14, METTL15, METTL16, METTL17, METTL18, METTL21A, METTL22, METTL23, METTL25, METTL26, METTL2A, METTL2B, METTL3, METTL4, METTL5, METTL6, METTL8,
METTL9, MEX3A, MEX3B, MEX3C, MEX3D, MFAP1, MFAP3, MFAP3L, MFF, MFGE8, MFHAS1, MFN1, MFN2, MFNG, MFSD1, MFSD11, MFSD12, MFSD2A, MFSD2B, MFSD6, MFSD8, MGA, MGARP, MGAT1, MGAT2,
MGAT4A, MGAT4B, MGAT5, MGAT5B, MGC12916, MGC16275, MGC2889, MGC72080, MGLL, MGME1, MGMT, MGP, MGRN1, MGST1, MGST2, MGST3, MIA2, MIA3, MIAT, MIB1, MIB2, MICAL1, MICAL2, MICAL3, MICALL1,
MICALL2, MICOS10, MICOS10-NBL1, MICOS13, MICU1, MICU2, MICU3, MID1IP1, MIDEAS, MIDN, MIEF1, MIEF2, MIEN1, MIER1, MIER2, MIER3, MIF, MIF4GD, MIGA1, MIGA2, MIIP, MILR1, MIMS1, MIMS2, MIMT1,
MINAR1, MINAR2, MINDY1, MINDY2, MINDY3, MINDY4, MINK1, MINPP1, MIOS, MIOX, MIP, MIPEP, MIPOL1, MIR1-1, MIR100HG, MIR101-2, MIR10A, MIR1180, MIR1181, MIR1185-1, MIR1197, MIR1199, MIR1204, MIR1205, MIR1207,
MIR1208, MIR1224, MIR1228, MIR1234, MIR124-3, MIR1245A, MIR1245B, MIR1249, MIR1253, MIR1257, MIR126, MIR1260B, MIR1262, MIR128-1, MIR1281, MIR1282, MIR1284, MIR1286, MIR1287, MIR129-1, MIR1292, MIR1293, MIR1306, MIR1307, MIR130A,
MIR130B, MIR132, MIR1322, MIR1324, MIR138-1, MIR138-2, MIR139, MIR141, MIR142, MIR143, MIR144, MIR145, MIR1469, MIR146B, MIR1470, MIR148A, MIR148B, MIR150, MIR153-1, MIR1538, MIR1539, MIR155, MIR155HG, MIR17, MIR17HG,
MIR181A2HG, MIR181C, MIR182, MIR1827, MIR183, MIR18A, MIR1908, MIR191, MIR1913, MIR1914, MIR1915, MIR1915HG, MIR192, MIR193A, MIR193B, MIR194-1, MIR194-2, MIR195, MIR196A1, MIR1973, MIR1976, MIR199B, MIR19A, MIR19B1, MIR200A,
MIR200B, MIR200C, MIR20A, MIR21, MIR210, MIR210HG, MIR2110, MIR212, MIR215, MIR219A1, MIR22, MIR223, MIR2276, MIR2277, MIR22HG, MIR23C, MIR26A1, MIR26A2, MIR26B, MIR2861, MIR29A, MIR300, MIR301B, MIR3065, MIR30B,
MIR30C1, MIR30E, MIR3125, MIR3128, MIR3131, MIR3142, MIR3143, MIR3150A, MIR3150B, MIR3153, MIR3154, MIR3155A, MIR3155B, MIR3157, MIR3158-1, MIR3158-2, MIR3160-1, MIR3160-2, MIR3167, MIR3175, MIR3176, MIR3178, MIR3180-1, MIR3180-2, MIR3180-3,
MIR3180-4, MIR3180-5, MIR3183, MIR3184, MIR3185, MIR3188, MIR3189, MIR3190, MIR3191, MIR3193, MIR3196, MIR3197, MIR3199-1, MIR3199-2, MIR3202-1, MIR3202-2, MIR320A, MIR320B1, MIR320C1, MIR323A, MIR326, MIR329-1, MIR329-2, MIR330, MIR335,
MIR337, MIR338, MIR339, MIR33B, MIR345, MIR3605, MIR3609, MIR3610, MIR3613, MIR3614, MIR3615, MIR3616, MIR3618, MIR3621, MIR3622A, MIR3622B, MIR3646, MIR3648-1, MIR3649, MIR3650, MIR3651, MIR3652, MIR3654, MIR3655, MIR3656,
MIR365A, MIR365B, MIR3660, MIR3661, MIR3662, MIR3663, MIR3665, MIR3667HG, MIR3675, MIR3678, MIR3679, MIR3684, MIR3687-1, MIR3688-2, MIR3692, MIR375, MIR376A1, MIR376A2, MIR376B, MIR376C, MIR378D2, MIR380, MIR3907, MIR3909, MIR3912,
MIR3913-1, MIR3913-2, MIR3917, MIR3918, MIR3922, MIR3925, MIR3926-1, MIR3926-2, MIR3928, MIR3935, MIR3936HG, MIR3939, MIR3945, MIR3960, MIR3975, MIR423, MIR425, MIR4252, MIR4256, MIR4257, MIR4258, MIR4260, MIR4264, MIR4269, MIR4274,
MIR4276, MIR4280, MIR4281, MIR4285, MIR4287, MIR4289, MIR429, MIR4290, MIR4297, MIR4301, MIR4309, MIR4321, MIR4322, MIR4323, MIR4325, MIR4420, MIR4426, MIR4427, MIR4429, MIR4434, MIR4435-1, MIR4435-2, MIR4437, MIR4439, MIR4441,
MIR4442, MIR4443, MIR4449, MIR4453, MIR4453HG, MIR4461, MIR4462, MIR4466, MIR4467, MIR4468, MIR4469, MIR4470, MIR4471, MIR4472-2, MIR4474, MIR4479, MIR4482, MIR4485, MIR4488, MIR4491, MIR4492, MIR4493, MIR449A, MIR449B, MIR449C,
MIR4500HG, MIR4505, MIR4513, MIR4514, MIR4515, MIR4519, MIR451A, MIR451B, MIR4521, MIR4522, MIR4523, MIR4526, MIR4530, MIR4531, MIR4533, MIR4536-1, MIR4636, MIR4645, MIR4646, MIR4647, MIR4648, MIR4649, MIR4651, MIR4655, MIR4658,
MIR4659A, MIR4659B, MIR4664, MIR4665, MIR4666A, MIR4669, MIR4672, MIR4674, MIR4678, MIR4681, MIR4683, MIR4687, MIR4690, MIR4695, MIR4698, MIR4703, MIR4706, MIR4707, MIR4710, MIR4714, MIR4715, MIR4716, MIR4724, MIR4725, MIR4726,
MIR4727, MIR4729, MIR4732, MIR4733, MIR4734, MIR4736, MIR4738, MIR4739, MIR4740, MIR4741, MIR4750, MIR4751, MIR4754, MIR4756, MIR4757, MIR4761, MIR4766, MIR4767, MIR4777, MIR4781, MIR4783, MIR4784, MIR4785, MIR4787, MIR4792,
MIR4795, MIR4797, MIR483, MIR484, MIR497, MIR497HG, MIR499A, MIR504, MIR5100, MIR548B, MIR548C, MIR548H2, MIR548J, MIR548K, MIR548Z, MIR550A1, MIR550B1, MIR554, MIR557, MIR561, MIR564, MIR567, MIR570, MIR583, MIR589,
MIR591, MIR595, MIR598, MIR600, MIR602, MIR603, MIR609, MIR611, MIR612, MIR614, MIR615, MIR623, MIR629, MIR632, MIR636, MIR638, MIR639, MIR642B, MIR647, MIR648, MIR654, MIR658, MIR659, MIR661, MIR663A,
MIR663B, MIR665, MIR670, MIR675, MIR7-3, MIR7-3HG, MIR718, MIR758, MIR759, MIR760, MIR762, MIR766, MIR769, MIR770, MIR9-1, MIR9-2, MIR920, MIR92A1, MIR92B, MIR933, MIR937, MIR939, MIR942, MIR96, MIRLET7A1,
MIRLET7BHG, MIRLET7F1, MIRLET7I, MIS12, MIS18A, MIS18BP1, MISO1, MISP, MITD1, MITF, MIX23, MIXL1, MKI67, MKKS, MKLN1, MKNK1, MKNK2, MKRN1, MKRN2, MKRN3, MKS1, MLC1, MLEC, MLF1, MLF2,
MLH1, MLH3, MLIP, MLKL, MLLT1, MLLT10, MLLT10P1, MLLT11, MLLT3, MLLT6, MLST8, MLX, MLXIP, MLXIPL, MLYCD, MMAA, MMAB, MMACHC, MMADHC, MMD, MME, MMGT1, MMP11, MMP15, MMP16,
MMP17, MMP19, MMP20, MMP21, MMP23B, MMP24, MMP25, MMP27, MMP9, MMRN1, MMRN2, MMS19, MMS22L, MMUT, MNAT1, MND1, MNDA, MNS1, MNT, MNX1, MOAP1, MOB1A, MOB1B, MOB2, MOB3A,
MOB3B, MOB3C, MOB4, MOBP, MOCOS, MOCS1, MOCS2, MOCS3, MOGAT1, MOGAT3, MOGS, MOK, MON1A, MON1B, MON2, MORC1, MORC2, MORC2-AS1, MORC3, MORF4L1, MORF4L2, MORN1, MORN2, MORN3, MORN4,
MORN5, MOSMO, MOSPD1, MOSPD2, MOSPD3, MOV10, MPC1, MPC2, MPDU1, MPEG1, MPG, MPHOSPH10, MPHOSPH6, MPHOSPH8, MPHOSPH9, MPI, MPLKIP, MPND, MPO, MPP1, MPP2, MPP3, MPP4, MPPE1, MPRIP,
MPST, MPV17, MPV17L2, MPZL1, MPZL2, MPZL3, MR1, MRAP2, MRAS, MRE11, MREG, MRFAP1, MRFAP1L1, MRGBP, MRGPRE, MRGPRG, MRGPRG-AS1, MRI1, MRM1, MRM2, MRNIP, MROH1, MROH6, MROH8, MRPL1

Gene set: BHLHE40
basic helix-loop-helix family, member e40. This gene encodes a basic helix-loop-helix protein expressed in various tissues. The encoded protein can interact with ARNTL or compete for E-box binding sites in the promoter of PER1 and repress CLOCK/ARNTL's transactivation of PER1. This gene is believed to be involved in the control of circadian rhythm and cell differentiation. [provided by RefSeq, Feb 2014] (NCBI Entrez Gene Database, 8553)
Link: http://www.ncbi.nlm.nih.gov/gene/8553
